Organism: Homo sapiens
Source: Gene Ontology annotations
Aspect: biological process
Evidence codes: IEA electronic annotation; ISS sequence or structural similarity

Genes annotated directly (1):
- SLC6A9 (solute carrier family 6 member 9): involved in, ISS; IEA

Further genes annotated to more specific terms (1):
- SLC7A10 (solute carrier family 7 member 10)

GO term: regulation of synaptic transmission, glycinergic
Any process that modulates the frequency, rate or extent of glycinergic synaptic transmission. Glycinergic synaptic transmission is the process of communication from a neuron to another neuron across a synapse using the neurotransmitter glycine.
Identifier: GO:0060092
Parent terms: is a modulation of chemical synaptic transmission
Regulates: regulates synaptic transmission, glycinergic
Child terms with annotated genes: positive regulation of synaptic transmission, glycinergic (1)
